gga-miR-1748
Gallus gallus, miRDB v6.0

Method: targets predicted by MirTarget, scored from 50 to 100; a score above 80 is most likely real

Predicted targets, score 80 to 90 (69):
AADACL3B ALKBH1 ATP2B4 BCAP29 BICDL1 C5orf24 CACNA1D CNOT6L COL11A1 CTBPL DDC DNAJB11 DNAJC16 EFCC1 EVA1A FAT3 FIGN FYCO1 FZD3 GALNT1 GCM1 GNA12 HCRTR2 HDAC11 IARS
IGF1R IGHMBP2 IKZF2 IL15 IL20RB JPH1 KDM5A KLHL15 KLHL26 LCT LMAN2L LOC107051846 LOC107053246 LOC107055444 NFXL1 P4HA2 PDS5B PPP1R9A QKI RAB8B RASSF5 RB1CC1 RCN1 RIMKLB RRAGD
RTCA RUNX1T1 SEC13 SEC24C SLC26A9 SLCO5A1 STK24 SYT1 TMEM108 TMLHE TOP2A TTLL12 TUBAL3 UHRF2 UTRN WASF2 YOD1 YTHDF3 ZBTB10

Predicted targets, score 90 to 100 (30):
UHRF1, ACVR2A, LMLN, INSR, ARNT2, DLC1, STXBP5, ATRN, DGKH, HECTD2, PBX4, USP3, TRAM2, GALNT2, ASCL4, SLC38A6, KLF13, PHTF2, C20H20ORF24, DUSP1, MFSD14A, IGF2BP2, ATP8B4, SUB1, RBFOX1,
IGF2BP3, KCTD9, PRTG, RASD2, DAB1

Transcript models since retired from RefSeq, score 80 or more (57):
- XM_004935144
- XM_004935624
- XM_004945336
- XM_004945338
- XM_004945340
- XM_004949410
- XM_015276113
- XM_015276139
- XM_015276140
- XM_015276141
- XM_015276143
- XM_015276144
- XM_015276145
- XM_015276148
- XM_015276149
- XM_015278282
- XM_015278743
- XM_015278958
- XM_015279842
- XM_015279849
- XM_015279853
- XM_015279861
- XM_015279986
- XM_015280557
- XM_015280558
- XM_015280559
- XM_015280560
- XM_015280562
- XM_015284633
- XM_015284823
- XM_015285550
- XM_015285551
- XM_015287550
- XM_015289831
- XM_015290919
- XM_015290922
- XM_015290924
- XM_015290931
- XM_015290932
- XM_015290933
- XM_015290934
- XM_015290935
- XM_015290936
- XM_015292041
- XM_015292386
- XM_015292784
- XM_015293123
- XM_015293124
- XM_015294019
- XM_015294020
- XM_015294021
- XM_015294589
- XM_015294593
- XM_015294594
- XM_015294595
- XM_015296458
- XM_015300400
